Relations of Homo sapiens STAC2 in curated interaction databases, through Pathway Commons

STAC2 interacts with ADO (BioGRID) [PMID 33961781]; ANKLE2 (BioGRID) [PMID 33961781]; ATXN1 (IntAct/BioGRID/HPRD) [PMID 16713569, 32814053]; ATXN1L (BioGRID) [PMID 16713569]; BRCA1 (BioGRID) [PMID 25184681]; EIF1AX (BioGRID) [PMID 33961781]; F11R (BioGRID) [PMID 33961781]; LMNA (BioGRID) [PMID 24623722]; LNX1 (IntAct/BioGRID) [PMID 25416956]; MDC1 (BioGRID) [PMID 33961781]; METAP2 (BioGRID) [PMID 33961781]; PRKAA2 (IntAct/BioGRID) [PMID 32296183]; RBM12 (BioGRID) [PMID 33961781]; SNX1 (BioGRID) [PMID 33961781]; SNX5 (BioGRID) [PMID 33961781]; SNX6 (BioGRID) [PMID 33961781]; STAC (BioGRID) [PMID 33961781]; URM1 (BioGRID) [PMID 33961781].